lysosomal membrane
Homo sapiens, Harmonizome dataset COMPARTMENTS Text-mining Protein Localization Evidence Scores

The lipid bilayer surrounding the lysosome and separating its contents from the cell cytoplasm. (Gene Ontology, GO_0005765)

Set type: cellular component
Association: protein-cellular component associations from automated text-mining of biomedical literature
Measurement: association by text-mining

Genes (232):
LAMP1, LAMP2, ACP3, CTSD, CTSS, CTSB, GUSB, ACP2, SLC17A5, CTNS, HGSNAT, CLN3, CD63, APOL1, TMEM192, GLB1, SCARB2, CTSL, ATP12A, ATP4A, LMBRD1, GBA1, RILP, SIDT2, MCOLN1,
M6PR, SMPD1, CD164, TFEB, CAT, NPC1, GLMP, GSR, HSPA1B, HSPA4, RRAGC, CASP3, DNAH8, ASAH1, HEXD, ATP13A2, BAX, ABCB9, FTH1, IGF2R, NAGA, VAMP7, ENGASE, PGRMC1, HSPA1A,
VPS41, GM2A, PLA2G1B, NEU2, LAMP3, LYZ, MFSD8, SBF2, GPR137B, LAMP5, ALPG, ALPL, ALPP, AP3B1, HSPA8, PLEKHM2, FTL, GSTA3, GSTA4, GSTA2, GSTA1, HPR, DNASE2, NPC2, MTOR,
EEA1, SLC28A3, ATP6V1G1, CYB561A3, EDA, NDUFAB1, RRAGD, LMBR1L, SLC29A3, PACS2, GAA, TP53, TFRC, VTI1B, MT2A, AP3B2, IRGM, ACHE, GSTM2, ALB, SCP2, CYP2E1, ALDOC, ALDOB, TFDP1,
NEU3, LAMTOR3, SYT7, SOD2, GPX5, TPD52, HPS1, CTSE, GPX4, TCTA, KIF25, GPX1, SCGB1D1, CDC42EP4, NSDHL, ATP6V0A1, NSF, IDUA, ARL6IP5, CCZ1B, CCZ1, CALCOCO2, DNAH3, RNF19B, PFKM,
SLC11A2, TPP1, ANXA5, SVIP, MT3, TPCN2, MTMR2, RAB34, TPCN1, LALBA, LAMTOR1, SKAP2, CPNE1, SLC29A2, DECR1, CLN5, SLC15A3, APEH, HSPBP1, INS, SLC38A2, ELANE, RNPEP, CASP9, SLC29A4,
STX7, NVL, SLC11A1, BCHE, LAMTOR2, CASP8, MAP4K3, CEL, PSIP1, VPS18, PLEKHF1, CTSA, TG, RHEB, ARL8B, CTSH, CD4, PGPEP1, PRDX6, CIDEB, PRF1, PRTN3, SCAMP3, ARL5B, PPT1,
MPO, INPP5E, P4HTM, SIAE, HPS6, SLC49A4, SELP, TM4SF5, BLOC1S6, ZFYVE26, CARD17P, CTSC, NAGLU, PKLR, CTRB1, LAPTM5, ATP8A1, PAOX, ALDOA, G6PC1, TYR, MIR31, SYTL1, CTSG, RRAGB,
NT5E, TP63, SLC29A1, AZU1, GPR143, CD1B, STOM, SYT3, PLD1, DYSF, BPI, FLOT1, PLD2, PRKD3, SH2D3A, RAB27A, EGOT, EPCAM, CR1, TPM3, VPS8, VAMP2, PI3, SYT1, PFN4,
ARF6, PFN2, PFN1, CD68, ITGAM, CSN1S1, MAPRE1
